Organism: Homo sapiens
Source: Harmonizome dataset HPA Cell Line Gene Expression Profiles
Set type: cell line
Association: gene-cell line associations by differential expression of gene across cell lines
Measurement: gene expression by RNA-seq

High expression (1141):
PSMC4, PGD, ZNF526, RCCD1, PSMD8, G6PD, MRPS12, AKT2, TANGO6, TNS3, CAPNS1, SCAF1, DMAC2, TBCB, ANKFY1, ATP9B, B9D2, ACBD5, MED29, ALDH3A1, SUPT5H, ZNF609, PARD3, PKM, PFKFB3,
RAB10, ACTN4, TKT, MYADM, LASP1, GNL3L, GNE, PROSER3, USB1, ALDH1A1, TRAF2, CLPTM1, GCNT3, IMMP1L, POLR2I, HNRNPUL1, ZNF574, NCOR1, UQCRFS1, RUNDC1, CEACAM6, DEDD2, RPTOR, CEP89, SPSB2,
COQ8B, MCU, TMEM147, FN3KRP, TIMM10B, CTDNEP1, GSR, CASTOR2, COX6B1, CYB5B, ITGB5, TIMM50, SIPA1L3, ATP2A2, BAAT, VPS53, TRIM16, ABCC1, RPS16, GCLC, PDCD5, AKR1B1, HCFC1R1, FAAP24, AKR1B10,
MSRB1, PSMB6, ZNF81, EIF3K, VCP, EMC4, WDR81, TNFRSF1A, CDC25B, MED11, ANKS3, HEXIM1, ATF7, SLC12A2, MID1, NPLOC4, GRAMD1A, ABCC2, SPEF1, MICU1, ERF, BAX, CIC, SERTAD3, PIGO,
USP3, TRIM16L, UGDH, GPATCH1, CLDN2, GPI, ANKRD52, PRH2, PAFAH1B3, NR5A2, MORC4, AP2B1, SMAD3, GRHPR, MRM1, ACLY, RBM42, TSKU, STX8, EGLN2, ZNF780A, CACNA1G, MRPS11, EXOC6, KIFC3,
ANAPC11, SOCS6, POP4, RHCG, WDR62, LIN37, CIB1, PSENEN, CNTN1, PFN1, GPX2, NR1H2, SLC4A2, DNAAF19, GDPGP1, PRAG1, CSGALNACT1, RAB2A, PSMD11, ARMC7, G6PC3, SRXN1, PLEKHM1, CORT, TRIM6-TRIM34,
AOPEP, WRAP53, SLC16A13, ALKBH6, EFCAB10, CCNB3, TCHP, KMT2B, IGF1R, CPLX2, PCED1B, JOSD2, FCGBP, CD14, NF1, ZBTB43, AP3S2, FGL1, GEMIN4, BCL2L15, TAOK1, C5, POLR2L, IQSEC2, GRWD1,
LRP6, DDX23, SMOX, B4GALT4, KPNA2, OTUB1, CEACAM19, RUVBL2, EIF5AL1, PAK4, GCLM, AKR1C3, ZNF688, FTL, OXLD1, NUDT18, CXCL5, ANXA4, TM4SF4, TRAPPC1, PAF1, CCDC97, ZNF337, DTX2, PNPLA6,
ABHD15, ALDH3A2, ITGAE, RAP1GAP, RPH3AL, DNM1, SORBS3, KCNH3, LRRC23, SGK2, MYO1E, BLOC1S1, FZD2, KIF3C, MRM3, AKR1C2, GNRHR, SLC25A35, EPB41L1, FHIP2B, SIX5, CDKL5, SLC22A3, VMO1, ATG10,
GSK3A, NPIPB6, SHKBP1, ZNF573, CBX8, ZNF319, CRTC2, SNRNP70, CPLANE2, SYNGR4, WDR97, SYT13, SPR, VPS33B, SARS2, TXNRD1, DENND5B, FBL, SAMD4B, UBB, LHX4, AP5S1, GALNT10, ALDH3B1, AKIP1,
METTL16, ACTG1, PON2, PRPF8, PLCXD1, SEMA4G, CLTA, TST, IDS, ARL2, MUC5B, MAP2K6, AADAC, SQSTM1, URI1, NTRK3, NFAT5, GAPDH, COA3, FAM187A, SNRPD2, CATSPER3, STIP1, FXYD2, NUMBL,
PHPT1, TUBG1, TTLL6, C19orf47, TPPP, PDK4, LGR6, AAAS, HIPK4, IFT122, RPS19, NQO1, UQCC3, AATF, EIF5A, NUP88, EHBP1, MMP7, TMEM256, CCDC87, RBFOX3, RNF213, ARHGAP35, TLCD1, CCDC38,
SDF2, HSPBP1, PRR12, PDE4D, DCBLD2, CRYZ, CSTPP1, SUPT6H, MMP24, SLC41A2, CYP3A5, PRMT1, ARF3, MLEC, GRAMD1B, STRA13, PSMD9, BLVRB, RHPN2, FGD6, ACACA, ANKRD61, SPATA32, KRT81, MINK1,
CMIP, EIF4A1, CHMP6, PUF60, DIS3L, DHX8, NUDT19, HDAC8, ECH1, U2AF2, GPS2, SMG6, COMMD4, MGAM, DNAJA1, PDE8A, C5AR1, CALM3, HIP1, SYNJ2, AMDHD1, GLOD4, SFT2D2, CLTC, FNDC8,
SCN1B, EEIG1, UNKL, PLCD3, DDRGK1, STIM1, HEXIM2, VPS35L, FBXW10, PRPF31, TSPAN4, DHX37, WDR54, LRRK2, PFKP, NDUFAF8, TSLIG3C, PEPD, CENPB, EGLN1, EPHX1, CYP24A1, IFT74, HPGD, ATG101,
ASB7, USP5, TACC2, COPZ1, KRT86, TRPV1, IQCN, EXOSC5, SCO1, MYRF, RPP25L, XPO7, UBBP4, TP53I3, PLD3, BMPR1B, NT5C, ASAP1, NOP10, MAVS, PAQR5, RNF121, RAB5C, PAFAH1B1, RBM23,
CTSL, HSPA1A, ZZEF1, ABCC3, VTN, THTPA, CEP112, MGAT5B, CFAP184, GLA, DHX34, SNX17, POLN, NFKBIB, SYMPK, DHRSX, JPT1, FGG, HNF1A, C12orf43, ZNF507, ABHD2, CELSR1, NCOR2, CCDC40,
SYNM, DCAF10, KATNIP, GNAI1, AKR1C1, ELP3, CNTNAP3B, LRP5, RRAD, THAP8, CDC42BPB, TM4SF18, CDC42EP4, TM2D2, KRT4, PTGR1, RGP1, MON1B, UGT1A7, BAIAP2L2, SERPINF2, B9D1, SYT15, CMTM1, SRC,
SH2D6, DRC2, HNF4A, SP9, NIPA1, SMAD6, RNF111, FADS1, C19orf33, FSTL4, ATP2B1, NDUFS8, HTATIP2, HSPA1B, TPPP3, EMC9, MALL, SLC3A1, CYP4F3, MRTFB, THSD7A, CP, CNTNAP3, TMSB10, TMEM11,
ABTB2, RAB4B, COX15, SLC7A5, AMBP, MED13L, DOCK5, TMC5, MTCL1, IGFBP4, SLC38A6, COL21A1, PTRH2, TRIML2, MYO15B, ARHGAP12, DMPK, RAB26, GZF1, JAKMIP3, AGR2, MUC5AC, CCER2, MTUS1, ULK1,
GCN1, PCDHAC1, TMUB2, PHF12, HIPK2, GABRB3, MYOM3, KIF16B, GGT2P, SLC25A11, LINC02870, STARD3, GPRIN2, SLC11A1, CPEB2, SUPT4H1, ACBD4, NME1, MBTPS2, TRIM32, HKDC1, EPN1, COASY, GLIS2, PDE8B,
CATSPERE, CTRL, TEDC1, CMC1, DAPK1, ATPAF2, STK32B, SLC35F6, ENDOV, MUC12, RNF170, AHNAK2, EID2, INVS, TAX1BP3, SLC61A1, FAM131C, EID3, PLS1, PELP1, CASTOR1, SNRPB, MEIOC, TNFAIP1, SLC5A11,
CDRT4, HHIPL2, CLN8, MIR1915HG, HSPA2, CKS2, ERLN, KRT7, TMEM120B, AP2A1, NCBP3, MIEN1, SPTBN1, EML4, CNOT3, RNASE4, CPNE4, EP400, SLC7A11, COL4A6, UGT1A3, GIT1, RPL18, CYP2S1, OSGIN1,
R3HCC1, LIG3, ST20-MTHFS, MAFG, PRKCG, FBF1, SDHAF1, PLEKHG2, FGB, CHCHD5, AMFR, RIBC1, USP31, ZNF646, LMF1, U2AF1L4, ZNF213, DOK4, MRPL58, AVPI1, ZNF341, BFSP1, TARBP2, FDXR, TM4SF19,
PLEC, MTSS2, BRCA1, GPS1, MEGF8, KCTD1, GOSR1, MRPL24, MGRN1, RAI1, CBR1, EID2B, DOLK, FBXW4, TJP1, PPIL6, NBPF12, CKS1B, SLC16A4, FBXW10B, TIMM22, GTF3C1, PADI1, NT5C2, TRIM44,
CCN5, LRRC46, AQP7, PLK1, MLF2, CYC1, YTHDF3, SERPINA6, GLIS3, PYGB, CRK, MYEOV, TACO1, HRAS, TSPAN14, EVA1C, PDZD8, ZNF576, CANT1, GTPBP6, MBOAT4, TRIM6, ABCG2, STOML2, PRR19,
ZNF592, ZNF546, ASB9, EMP3, MYO19, HCN2, PHRF1, USP9X, C9orf153, MRPL53, ERC1, SLC67A1-AS, CDIN1, MAPK1IP1L, MYO1C, FKRP, GPAA1, SPATA6L, S100A3, CLDN20, USP22, TRIM28, GGTLC3, ELF3, ABCA12,
ZNF446, SMUG1, COXFA4L3, KYNU, ZC3H14, PADI2, FNDC3B, TXNDC17, METRN, EXOSC4, ARHGAP26, RNF20, SCARA5, COX11, PLEKHH2, LIMD1, DDB2, SNX27, MPDU1, NEDD8, ADH6, NETO2, STRADA, NSFL1C, MUC13,
EFNA5, ZNF587B, PTMS, RABAC1, HGSNAT, SNX12, ZNF488, TNFAIP2, TMEM205, CLPB, ACER3, UNC45A, SMKR1, MAF1, TRAPPC12, PTGS2, ACVR1B, FGA, PDCD2L, PLAAT3, CISD3, IGSF11, LINC02912, AP2A2, FTH1,
C19orf12, MED25, INHBB, FAM120A2P, HSP90AA1, CD99L2, PDXK, PRDM11, BLTP2, PFAS, BCKDHA, ASPH, CAST, MON2, EPDR1, TNFSF15, NAGLU, MED31, TVP23C, STX4, RASD2, CHD3, ADPRHL1, IPO4, ZMYND11,
ABHD12, RSPH14, TMOD3, PPP2R2C, LPP, S100A5, COX10, TUBB4B, TIMP4, C1QBP, MRPL46, ELP5, PCNX3, BAG3, FBXO21, NPTN, ENTPD6, DYRK1B, IFFO2, CYB561A3, CHMP2B, KCNF1, VSIG10L, ENO1, MIPEP,
NOX1, ZP3, FAM186B, ABCG4, PGAM5, ZBTB3, LMCD1, HACD3, PAPPA, TGIF1, CEMIP2, RPL8, NRG1, MRPL43, TRIM67, METTL27, EXOC6B, SLC38A12, AP1G1, ELAC2, CNNM1, ITGB1, BCL3, PEMT, MAGI3,
TMEM106B, PPP5C, ZDHHC12, RBP4, ERCC4, TUBG2, SLC47A1, PRMT5, ITPK1, THSD4, REEP4, PHF23, SLC16A5, RREB1, ANKRD16, CHMP2A, PSMF1, CIAO2B, MYG1, DYNLL1, CNFN, CUTC, PHC3, SEPTIN9, NPAS2,
CHORDC1, NEIL2, ABR, DIABLO, IDE, OPA3, ARSL, TK1, CMC2, UNK, WASHC2A, HSFX2, PITPNA, PCNX2, FAM153B, DEF8, SULT2B1, ZFAND6, GOLGA3, RNF167, ZBTB20, TFE3, SFRP4, PRDX1, GREM1,
HECW1, SLC38A10, ATRN, SYNPO2, NPB, IER5L, S100A4, WDR20, RHBDL3, RAB15, LCLAT1, ZFHX2, ACACB, PHB1, NACC1, ADAM10, PSMB3, EHD2, AQP11, POMT2, BOLA2B, NOSIP, GALK1, CIMAP1C, SPDEF,
PTDSS2, FOCAD, EREG, TOMM40, ALDH1B1, CANX, TBC1D8, POLD4, CENPS, LCOR, NCOA7, TSPAN3, ARL3, NR3C1, TSEN34, NUAK2, GALNT4, P4HA3, STRA6, KDELR1, TUBA1B, AREG, PSMB5, PON1, BCO1,
ZNF497, FBXO22, AKR1B15, DUS2, PKD2, PWP1, POF1B, RACGAP1, STEAP2, PSMC5, TNS4, NPIPB9, DUSP4, AMIGO2, SYT1, CYB5D2, PCBD1, KIAA0319, TCIM, GALNS, NTHL1, TNS2, FAM220A, BCAS1, AGFG1,
HINT2, SIGIRR, DRC3, BRF1, ETFB, NOMO3, CFH, LRTOMT, GPKOW, LARGE1, TUBGCP2, KCNJ14, ITGB4, NRP1, MYBBP1A, KRABD2, MAP7D2, LHB, HILPDA, DPYSL2, BBX, DPY19L1, POP5, TBC1D17, NPY4R,
DGCR6, HELB, GOLGA1, MISP, POLR1A, ACAD10, TMEM92, CHMP3, NOC4L, CCDC106, PRKD2, POLDIP2, HGD, TCP11L1, PLCH1, DPH1, ZNF780B, PVR, SREBF1, SRCAP, EIF2S3, MAFK, PKD1L1, C7orf25, TOB1,
FADS2, WDR31, SLC39A5, DNAH10OS, GRB14, ATL2, TXN, BICC1, SLC25A44, SPATA20, WIPF2, NAXE, OAS3, HEATR5A, CYS1, ERCC1, PLCE1, HNF1B, TSR1, UPK3B, PIP4K2B, RPS6KA3, RNASEK, NAA60, C9orf152,
GP1BA, SIK1, HSPA12B, PPP2R1A, RNF43, NNMT, KIAA0930, WNT7B, CA12, MAP3K10, ZDHHC17, ZBTB4, TOMM5, BKGD, METTL13, CIMIP2A, TMEM221, AGFG2, FPGT-TNNI3K, POMZP3, KIF27, TIGD5, HARS2, SLIRP, RRAS,
TRMT112, ANXA2, LINC01465, SERTAD1, NHERF4, SLC12A5, LTBP3, TRPA1, ANK1, TMEM179B, JMJD6, SGCD, MBOAT7, NRIP1, CASTOR3P, COPRS, RFFL, A1CF, IFT140, SLC4A4, RNH1, ME1, GRIN2D, ADGRG2, DMTN,
KLHL5, VMP1, CCDC102A, CDR2L, AKAP10, SEL1L, TDRD12, MAP3K21, TMEM151A, CAVIN2, SRGAP1, DCDC2, DHRS3, SPG21, H2AJ, NLN, AIFM2, NCOA3, FAM81A, HTR1D, ATP5MC1, THRA, RHOF, PPFIBP2, DYNC2I1,
SLC6A6, RBM33, UGT1A1, ALKBH5, ALOX12, NIPAL4, C1QTNF1, YWHAQ, NACC2, NME1-NME2, EFHB, EDA2R, COQ6, H4C4, MAP3K12, GSTP1, ZDHHC11, STAT3, ATRX, TNFRSF10B, TYSND1, PTPRJ, RYR1, ECT2, SPATA25,
RPL28, SLC3A2, KCTD17, THSD1, GAL3ST1, CABP7, LCN12, SLC22A1, PUM1, EPN2, CNIH4, TMED1, BECN1, GNAQ, TRIP4, PDE7B, PDGFRL, UBE2M, MLPH, ZNF566, CIMIP5, ORMDL2, STK32C, SUV39H1, SLC35A2,
WNK4, IRF3, IFT54, ZNF579, ABTB3, MRPS16, SDSL, FXR2, GNB5, KIAA0753, SPAG7, GPRC5A, FSTL3, C1orf56, FLOT2, MC1R

Low expression (910):
PEX5L, SPATC1L, ZNF83, DMD, IL23A, CPED1, AEBP1, ZNF100, ZNF700, PRMT6, CYP2E1, ZNF844, LRRC70, DLEU2L, ATAD3B, ZFP69, SDAD1, NDUFB5, REV1, ARIH2OS, MBNL3, BTF3L4, UBXN4, GNL2, PPP1R2,
MEAF6, SUMO1, PDK1, GPHRB, SIKE1, SLC10A7, PUS10, LIMK2, MED28, PNRC2, PEX3, TXNIP, WDR53, ZNF789, PRPF38B, ZNF490, TMEM69, MPC1, UFM1, RPL9, TMEM167B, USP1, MARCHF7, SLC38A5, FBXO45,
GTF3C3, PITPNB, MSL2, RALA, NDC80, GPHRA, HAUS3, LAMTOR3, SEC63, MZT1, ORMDL1, RFXAP, ZNF709, HYCC2, MMP25, SLC43A3, PCDHGA11, GALNT3, CFAP210, EGR2, EGR3, STAB1, VWF, ACTA1, CD72,
ZNF93, PDGFRB, SPACDR, CALML6, ZNF763, PIPOX, CLEC4A, KIF26B, FAM231D, C1orf162, CNBD2, ZACN, KATNA1, C11orf65, COA5, DNAJC19, EPC2, GABPA, ADAT2, ZNF564, LYRM7, NCBP2, SRSF6, NDUFA5, MACO1,
ZRANB2, WDR75, GNL1, NUS1, FBXL3, ZC3H7A, GON4L, ZMYM5, CWC22, FANCE, SLC25A36, AKR7A3, MCEE, NIFK, DUT, ZNF184, KANSL1L, METAP1D, ZNF554, CEPT1, PHOSPHO2, CCNC, RPS6KA2, C2orf69, MIS18A,
BCKDHB, PRKRA, BCAS2, MED30, CWC15, SMARCA4, SLC25A33, RBM6, DCAF16, SRSF11, PITHD1, CENPC, PRPF38A, CCN6, DAAM2, PTX3, GNG3, ACKR2, MME, ALDH1A2, LY75, C1QTNF12, GRM2, F10, FUT1,
SOWAHD, MPIG6B, SLC26A10P, FILIP1L, RGL4, ZNF540, HLA-DPA1, A2M, ZNF528, GPR83, CCDC116, H4C2, THBS4, ZNF439, ZNF433, TAS2R20, HK2, PDZD2, PLAG1, CNTF, FAM133B, TXNDC16, GOLPH3, MRPS17, FKSG49,
SPCS2, ZNF117, ZNF430, RBBP6, BRME1, NDUFV1-DT, LRIG2, SERPINE3, HECA, DDX20, CNOT9, ATP13A3, TSN, ZNF253, PPIG, ZNF451, HELQ, MED4, PGM2, RMND1, FBXL12, DRAM2, EIF2A, ZFP62, YEATS2,
ARL6IP6, RANBP9, FAM76B, ZNF320, CCDC39, CDC42, TXNDC9, UAP1, MMADHC, TOE1, PABPC4, METTL4, DNAJC25-GNG10, EIF2B5, METTL5, SDCBP2, ATF3, RPL14, FTCD, CD200R1, RASGEF1B, NHLRC4, SPARCL1, RHD, HLA-DRB1,
SERPING1, CMPK2, CASQ1, ZNF441, LEF1, ARMCX2, LRIT3, ACTL10, FAM184A, COL1A2, NAALADL2, TAFA2, CCDC73, ZNF732, ZNF737, SLC2A4, BEX1, SLIT2, TMTC1, INHBA, RASL10A, BGN, ADAMTS4, TMEM200B, NRROS,
EPCIP-AS1, H2AC7, CELF2, H2BC8, BGLAP, IRF6, H2AC8, RIPOR2, MCUR1, COG3, UFL1, SREK1IP1, LRRCC1, SSBP3, CCDC93, INTS12, EIF4A2, CHEK2, MBIP, HNRNPDL, KIAA1328, TRNAU1AP, NKTR, LINC01560, RNF168,
MNMIP1, MED26, CCNL1, ING3, ZNF639, SLC25A42, CIRSR, USP16, WSB1, XRN1, CIRBP, KPNA5, RPS12, TMEM183A, SETDB2, MEX3D, OSTC, STK40, ZNF816, TRIM39, ZIK1, PMS1, SPC25, SYF2, CAMKMT,
EYA3, ANKRD36C, SERINC4, GTPBP1, TAF11, LARP1B, RBM48, DOT1L, SNU13, SELENOK, ASNSD1, ANKZF1, MBLAC2, FAM217B, NUP54, STX16-NPEPL1, SPOPL, TNFSF4, ITGA9, RARRES2, ZNF321P, SPN, MSANTD1, ZNF878, ZNF491,
XAF1, HES7, FGF7, ATP8A2, SYK, MIP, CXCL12, ZNF440, COL15A1, FLI1, MYT1L, CD36, GHRL, MTTP, DAPP1, LMTK1, KLF15, CDKN2B, ZNF442, RENBP, POTEI, RNF128, FBP1, HLA-DOB, DACT1,
DYNC1I1, GPC4, RTN1, MCTP2, AFF3, ALDH1L1, TTLL11, PPIL3, RBMXL1, DOP1A, C21orf91, SS18L2, MRFAP1L1, TLR9, NEK1, TMEM198, SMAP2, TBCC, PPAN-P2RY11, SLC37A2, NEB, PWWP2A, LRCH3, APOLD1, GPBP1L1,
TMEM87A, NAIP, RWDD1, APOM, CEP43, IL16, KIF15, ZNF136, TAB2, RPS27, ZNF791, ZNF20, SYNE3, SAMD10, MMUT, AKIRIN1, SEMA6A, C15orf62, TJAP1, CCNE2, ATP2A1, HAUS2, SNIP1, RTF1, USP45,
EGR1, TP53RK, AGO4, TLNRD1, CCNT2, ESCO1, ZNF107, PTMA, SATB1, ARLN, BBS7, ZNF431, RFC4, BCL10, CLK1, IL20RB, GTF2H4, ABHD13, SLC23A3, RFC1, MICU2, RPS10-NUDT3, PPIL4, NUDT4, TAF1D,
USP48, H3C13, PDE6G, CARD16, ADA2, CRYBG2, SEMA5A, TRIM71, CACNA2D4, SPATA9, ENPP2, PTPN22, TMEM88, NEGR1, ZNF347, CPNE5, MARK1, PCDHGA8, GNAO1, KCNE5, KCNE1, HCST, ELFN1, KRT17, C3orf70,
CUX2, LANCL3, LRRTM2, PNCK, CDKN2A, SLC13A3, LY96, PKP1, FCER1G, LVRN, POTEJ, ZNF665, KLHL32, PLXDC2, PDLIM3, IRAG1, AMZ1, ZAP70, GOLGA6A, FXYD3, SLC9B1, COL8A2, COL8A1, SCUBE1, S1PR2,
ZNF138, IGIP, NKAPD1, FBXO9, ANAPC4, HMGB2, GTPBP2, PROSER1, COPS2, PURB, RPL21, RIOK3, EDC3, TSLIG1, CBX3, FAM8A1, DLG1, C1D, TMEM165, HBS1L, MITD1, BRD2, DEF6, MAPK13, ZC3H15,
RPS26, FOXO3, UBA5, CILK1, SENP2, TBC1D22B, TPP2, DBF4, MSANTD2, HDIP1, LRRC40, TMEM50B, LIMA1, CCDC66, MPLKIP, HYOU1, VPS26C, SSB, H3-3A, ELF2, FBXO42, UBR5, ACKR4, AASS, LMBRD1,
ZNF561-AS1, MRPL35, CHKB-CPT1B, MYO18A, YIPF4, KDM3A, RNPC3, RAB3GAP1, ZNF197, ANKRD37, STRIP1, DONSON, CITED2, SLC71A1, TUBGCP4, SMARCA5, PURA, PHF13, MTRNR2L2, DNAJC25, PRDX2, ATP5PO, DPF3, ZNF22-AS1, CSDE1,
NPM2, ZNF682, PARP15, RASL11B, SH2D3C, NOD2, MYO15A, IFI44L, MAF, GBP4, H2BC9, CHRD, ANGPTL2, GAS1, KIT, POU3F2, DLEC1, SLC26A7, MYRIP, ZNF681, ARHGAP6, CYP46A1, FLT1, LRRC4, JSRP1,
MYL11, PHETA2, AMY1B, CD52, SIGLEC10, TMEM163, FAM209A, CDRT15P3, STAR, MLC1, GRIK1, LILRB3, GIMAP2, ERG, ZNF610, COL10A1, MKRN2OS, TMSB15A, USH2A, KEL, ZNF385B, GRPR, RUBCNL, NCAM1, ABAT,
TSPYL4, DNAJC8, ZNF701, LSM6, LIPT1, GCFC2, ZNF28, MUSTN1, GK5, ACTL6A, UBE2J1, ISY1, CENPU, ZNF625-ZNF20, PRPF39, GTF2B, UTP11, TCFL5, TGIF2, PARP8, RIOK1, FNDC5, ITPR2, FBXO5, ZSWIM3,
CFAP70, OFD1, ZNF627, MYCBP, ZUP1, ZNF519, AGO3, PYURF, TRMT13, ALG6, STYX, CDV3, ZNF654, CHIC2, ZNF493, DDR2, ZNF785, NCK1, SCFD1, NUP42, ZSCAN25, RAB33B, DCLRE1B, ADPRS, EBLN2,
USP33, DIS3, UBA3, MAN1A1, TPH1, NDUFA7, NRAS, ZNF266, ZMYM6, PPP1R8, CNOT11, CENPQ, ZBTB2, CAPZA1, RAD17, PSMG2, MTO1, PLEKHJ1, PNISR, ENOPH1, SCLT1, THOC1, STMP1, CCDC32, DNAJC28,
TBP, ALDOC, GNG5, C1orf52, RPS3A, HDAC5, MYB, BAHD1, HDAC10, LINC03124, SCAF8, HMGXB4, GLCCI1, ZNF468, SNHG32, SDE2, ST13, GPANK1, VAMP4, RAD51, HSPE1-MOB4, MANEA, OXCT1, CAPN14, RCAN2,
VSIG2, GADD45G, MGP, GOLGA8G, GOLGA8F, HLA-DRA, SLC2A5, C11orf42, GDPD2, ILDR2, ARHGAP9, CLDN6, ACSBG2, RGMA, FCGR2A, CHRM5, CDH11, CDH13, ZNF69, PEG3, ADAMTS14, MYO7B, ITPRIPL1, TMEM204, JPH1,
FITM1, KCNJ15, KCNJ10, IGFALS, ERICH6B, USHBP1, NUP210L, PRRX1, C22orf15, IL1A, SHISA7, HLA-DPB1, MCF2, ITIH3, TAS2R19, LGI4, ZNF812P, DNALI1, SLC17A9, RELN, PTPN7, CENPH, SERP1, NCAPH2, KLHDC3,
STARD7, ELAPOR2, MAPDA, LRRC57, PLEKHF2, FAM13B, AFG2B, KDM4B, SERBP1, ZC3H11A, ATG4D, HAT1, PBX2, B3GAT2, UBE3A, PLA2G12A, MARCHF3, CCNG2, TSEN15, EZH2, UBE2D3, PPIAL4A, SMIM30, MRPS15, C5orf22,
LTN1, PPIAL4C, RLF, SELENOF, SP140L, DVL3, BACH1, NFKBIL1, ZNG1B, RPL34, UBE2B, GARIN2, GLO1, EIF1B, ZNF273, MEF2A, SENP7, MAP3K7, CYP27B1, YBX1, ACAP2, TRAPPC6B, SPCS3, MED23, SASS6,
TMEM217, H1-4, TOMM22, IFI27, TM2D1, PDIA3, RWDD3, PRDM2, ARPC2, PPT1, ZBTB35, NVL, ROBO4, MMACHC, BARD1, ZNF782, CCDC14, EMILIN1, ZNF92, LRIF1, RYBP, ANKRD49, EIF4EBP2, TEF, CASP3,
ZNF561, MRPS9, PPFIA4, ZZZ3, UBL3, TIMM29, DR1, ERCC3, TBC1D10C, TMEM154, CMTM6, AMMECR1L, AKAP9, BLOC1S6, CFAP58, HDAC3, TRIT1, LSM11, TGFBR3L, ZNF736, ACTG2, KCNJ13, ZNF625, PRELP, ZNF486,
CELF4, ZNF626, ZNF563, IL7, RBM11, CD33, HLA-DQA1, ZSCAN5B, KCNN3, ERBB4, LYPD6B, LRTM3, GBP5, NTRK1, CCDC110, C3AR1, TAF7L, APOA1, PLEK, ZNF501, TEX56P, ADAMTS2, CPAMD8, ZNF660, JCHAIN,
SERPINB2, CFAP92, IL1RN, HLA-DRB5, H1-5, ERC2, KRT14, GPR85, ASIC4, DRC5, SULF1, TNFRSF8, PRLR, GSTT1, SHISA2, MYO3B, EXTL1, DLX3, PLAC9, NAALADL1, KLC3, TNF, SYNPO2L, PDPN, AFF2,
ZNF808, GP6, CNTNAP2, SLC35G5, ARHGEF33, ZNF521, IRAG2, GYPC, OAZ1, CDC5L

Gene set: a549
Human lung carcinoma established from an explanted lung tumor which was removed from a 58-year-old Caucasian man in 1972; cells were described to induce tumors in athymic mice and to synthesize lecithin. (BRENDA Tissue and Enzyme Source Ontology, BTO_0000018)
